Organism: Schizosaccharomyces pombe
Source: Gene Ontology annotations
Aspect: molecular function
Evidence codes: IEA electronic annotation; ISS sequence or structural similarity

Genes annotated directly (1):
- rib2: enables, IEA; ISS

GO term: diaminohydroxyphosphoribosylaminopyrimidine deaminase activity
Catalysis of the reaction: 2,5-diamino-6-hydroxy-4-(5-phosphoribosylamino)-pyrimidine + H2O + H+ = 5-amino-6-(5-phosphoribosylamino)uracil + NH4.
Identifier: GO:0008835
Synonyms: 2,5-diamino-6-(ribosylamino)-4(3H)-pyrimidinone 5'-phosphate deaminase activity
Parent terms: is a hydrolase activity, acting on carbon-nitrogen (but not peptide) bonds, in cyclic amidines; is a deaminase activity
